GOMF_MRNA_M_6_A_METHYLTRANSFERASE_ACTIVITY
Homo sapiens, MSigDB 2026.2.Hs, GO molecular function

mRNA m(6)A methyltransferase activity

Exact source: GO:0001734

Members (5):
HPD, METTL14, METTL16, METTL3, TMT1A
